Organism: Mus musculus
Source: miEAA, GO Annotations indirect mature

microRNAs (4):
mmu-miR-24-3p mmu-miR-207 mmu-miR-495-3p mmu-miR-1192

microRNA set: regulation of COPII vesicle coating (GO:0003400)
